Organism: Saccharomyces cerevisiae
Source: YeastEnrichr library GO Molecular Function 2018
Set type: genes annotated to a Gene Ontology molecular function

Genes (10):
- OAC1 (Oac1p)
- FEX2 (fluoride transporter)
- YPR003C (uncharacterized protein)
- VSB1 (Vsb1p)
- FEX1 (fluoride transporter)
- ARR3 (Arr3p)
- SSU1 (Ssu1p)
- DIC1 (Dic1p)
- SUL2 (sulfate permease)
- SUL1 (sulfate permease)

Gene list: inorganic anion transmembrane transporter activity (GO:0015103)
